Organism: Xenopus laevis
Source: Alliance of Genome Resources disease annotations
Evidence codes: IEA electronic annotation

Associated genes (2):
- gpx3.L (glutathione peroxidase 3 L homeolog): implicated via orthology, IEA based on GPX3 (Hsa)
- gpx3.S (glutathione peroxidase 3 S homeolog): implicated via orthology, IEA based on GPX3 (Hsa)

Disease: intracranial sinus thrombosis
Formation or presence of a blood clot (THROMBUS) in the CRANIAL SINUSES, large endothelium-lined venous channels situated within the SKULL. Intracranial sinuses, also called cranial venous sinuses, include the superior sagittal, cavernous, lateral, petrous sinuses, and many others. Cranial sinus thrombosis can lead to severe HEADACHE; SEIZURE; and other neurological defects.
Identifier: DOID:3572
Synonyms: cerebral sinovenous thrombosis; Cranial Sinus Thromboses; Cranial Sinus Thrombosis; Cranial Venous Sinus Thrombosis; CSVT; Intracranial Sinus Thrombophlebitis
Parent terms: is a intracranial thrombosis
